Weak pulse
Homo sapiens, Human Phenotype Ontology gene annotations

A diminution in the amplitude (strength) of the pulse such that the examiner has difficulty feeling the pulse.

Identifier: HP:0032553
Parent terms: is a Abnormal pulse

Genes with this phenotype in their diseases (4):
- ABCC6 (ATP binding cassette subfamily C member 6): autosomal recessive inherited pseudoxanthoma elasticum (OMIM:264800, 1/16); Generalized arterial calcification of infancy (ORPHA:51608, occasional)
- ENPP1 (ectonucleotide pyrophosphatase/phosphodiesterase 1): Generalized arterial calcification of infancy (ORPHA:51608, occasional)
- XYLT1 (xylosyltransferase 1): autosomal recessive inherited pseudoxanthoma elasticum (OMIM:264800, 1/16)
- XYLT2 (xylosyltransferase 2): autosomal recessive inherited pseudoxanthoma elasticum (OMIM:264800, 1/16)
